GOBP_PROTEIN_K11_LINKED_UBIQUITINATION
Mus musculus, MSigDB 2026.2.Mm, GO biological process

protein K11-linked ubiquitination

Exact source: GO:0070979

Members (41):
- Akt1 (Akt serine/threonine kinase 1)
- Anapc1 (anaphase promoting complex subunit 1)
- Anapc10 (anaphase promoting complex subunit 10)
- Anapc11 (anaphase promoting complex subunit 11)
- Anapc13 (anaphase promoting complex subunit 13)
- Anapc15 (anaphase promoting complex C subunit 15)
- Anapc16 (anaphase promoting complex subunit 16)
- Anapc2 (anaphase promoting complex subunit 2)
- Anapc4 (anaphase promoting complex subunit 4)
- Anapc5 (anaphase-promoting complex subunit 5)
- Anapc7 (anaphase promoting complex subunit 7)
- Arel1 (apoptosis resistant E3 ubiquitin protein ligase 1)
- Asb11 (ankyrin repeat and SOCS box-containing 11)
- Cdc16 (CDC16 cell division cycle 16)
- Cdc23 (CDC23 cell division cycle 23)
- Cdc26 (cell division cycle 26)
- Cdc27 (cell division cycle 27)
- Cul5 (cullin 5)
- Prkn (parkin RBR E3 ubiquitin protein ligase)
- Rnf115 (ring finger protein 115)
- Rnf26 (ring finger protein 26)
- Rnf26rt (ring finger protein 26, retrotransposed)
- Rnf4 (ring finger protein 4)
- Rnf7 (ring finger protein 7)
- Rnf7l (ring finger protein 7 like)
- Trim26 (tripartite motif-containing 26)
- Ube2a (ubiquitin-conjugating enzyme E2A)
- Ube2b (ubiquitin-conjugating enzyme E2B)
- Ube2c (ubiquitin-conjugating enzyme E2C)
- Ube2d2b (ubiquitin-conjugating enzyme E2D 2B)
- Ube2d3 (ubiquitin-conjugating enzyme E2D 3)
- Ube2e2 (ubiquitin-conjugating enzyme E2E 2)
- Ube2e3 (ubiquitin-conjugating enzyme E2E 3)
- Ube2h (ubiquitin-conjugating enzyme E2H)
- Ube2l3 (ubiquitin-conjugating enzyme E2L 3)
- Ube2s (ubiquitin-conjugating enzyme E2S)
- Ube2t (ubiquitin-conjugating enzyme E2T)
- Ube2w (ubiquitin-conjugating enzyme E2W (putative))
- Ubr4 (ubiquitin protein ligase E3 component n-recognin 4)
- Ubr5 (ubiquitin protein ligase E3 component n-recognin 5)
- Ywhae (tyrosine 3-monooxygenase/tryptophan 5-monooxygenase activation protein, epsilon polypeptide)
